Lithium
Homo sapiens, Harmonizome dataset HMDB Metabolites of Enzymes

An alkali metal atom that has formula Li. (Chemical Entities of Biological Interest Ontology, CHEBI_30145)

Link: http://www.hmdb.ca/metabolites/HMDB05949
Set type: metabolite
Association: protein-metabolite associations by manual literature curation
Measurement: association by literature curation

Genes (8):
- SLC38A1 (solute carrier family 38 member 1)
- BPNT1 (3'(2'), 5'-bisphosphate nucleotidase 1)
- GSK3B (glycogen synthase kinase 3 beta)
- IMPA2 (inositol monophosphatase 2)
- CTNNB1 (catenin beta 1)
- INPP1 (inositol polyphosphate-1-phosphatase)
- IMPA1 (inositol monophosphatase 1)
- SLC8B1 (solute carrier family 8 member B1)
